PMC7717987-pone.0235136.s002.docx-0-ACVR1 ACVR1
Homo sapiens, Enrichr library Rummagene kinases

Study: PMC7717987
Set type: gene sets mined from supplementary tables of open-access papers
Resource: https://rummagene.com/

Genes (27):
- NEU1 (neuraminidase 1)
- ANO6 (anoctamin 6)
- WRAP53 (WD repeat containing antisense to TP53)
- RAF1 (Raf-1 proto-oncogene, serine/threonine kinase)
- BGLAP (bone gamma-carboxyglutamate protein)
- COX4I2 (cytochrome c oxidase subunit 4I2)
- IFNG (interferon gamma)
- GPX1 (glutathione peroxidase 1)
- TPI1 (triosephosphate isomerase 1)
- TERT (telomerase reverse transcriptase)
- SLC35A1 (solute carrier family 35 member A1)
- MECOM (MDS1 and EVI1 complex locus)
- KLF1 (KLF transcription factor 1)
- RPS24 (ribosomal protein S24)
- SERPING1 (serpin family G member 1)
- PLA2G7 (phospholipase A2 group VII)
- FERMT3 (FERM domain containing kindlin 3)
- STX11 (syntaxin 11)
- GCLM (glutamate-cysteine ligase modifier subunit)
- F13A1 (coagulation factor XIII A chain)
- MICOS13 (mitochondrial contact site and cristae organizing system subunit 13)
- PROS1 (protein S)
- FANCC (FA complementation group C)
- DIDO1 (death inducer-obliterator 1)
- CD59 (CD59 molecule (CD59 blood group))
- HBZ (hemoglobin subunit zeta)
- P2RY12 (purinergic receptor P2Y12)
